microRNA set: Pitpnm3
Species: Mus musculus
Database: miEAA, miRTarBase mature

microRNAs (2):
- mmu-miR-223-3p
- mmu-miR-7b-5p
